# methylglutaconyl-CoA hydratase activity

Organism: Rattus norvegicus
Source: Gene Ontology annotations
Aspect: molecular function
Evidence codes: IBA biological aspect of ancestor; IEA electronic annotation; ISO sequence orthology

Catalysis of the reaction: (S)-3-hydroxy-3-methylglutaryl-CoA = trans-3-methylglutaconyl-CoA + H2O.

Genes annotated directly (1):
- Auh (AU RNA binding methylglutaconyl-CoA hydratase): enables, IEA; IBA; ISO

Identifier: GO:0004490
Parent terms: is a hydro-lyase activity
